Organism: Rattus norvegicus
Source: Rat Genome Database Pathway Ontology annotations
Evidence codes: ISO sequence orthology

Genes annotated directly (2):
- Ggcx (gamma-glutamyl carboxylase): ISO PMID:26663892
- Vkorc1 (vitamin K epoxide reductase complex, subunit 1): ISO PMID:26663892

Pathway: vitamin K cycle pathway
The vitamin K cycle is an essential aspect of its metabolism. The carboxylation of glutamate residues in vitamin K-dependent (VKD) proteins, necessary for their function, requires a reduced form of vitamin K as a cofactor. The resulting oxidized compound is converted back to the reduced form via a two-step reduction reaction. Natural and synthetic antagonists block the cycle and thus, the VKD protein modification. VKD proteins include coagulation factors; antagonists are used as anti-coagulation, anti-thrombotic agents.
Identifier: PW:0002592
Parent terms: is a vitamin K metabolic pathway
